Organism: Mus musculus
Source: DoRothEA
Confidence scale: A (highest, curated) to E (lowest, predicted from motifs or co-expression)

Confidence C, positive mode of regulation (76):
Uvrag, Baz1b, Mkrn1, Dpf1, Fdft1, Sec22c, Vcp, Cdk1, Coq10b, Nceh1, Ap2a1, Ier5, Bfsp1, Fam117a, Rhoq, Pdia4, Sod2, Osbpl9, Epb41, Rgs3, Mlec, Txnrd1, Cks2, Ccnb1, Actb,
Fads1, Lipa, Pcna, Ssbp3, Elmo1, Rhof, Eif2ak3, Slc27a1, Gna12, Zfp608, Fxr2, Fcho1, Otulinl, Nek7, Nucb2, Mknk2, Lbr, Crebrf, Pex16, Pak4, Srrm1, Kcnb1, Cd74, Vipr1, Tmem14c,
Tbc1d31, Lypla1, Lins1, Dnajb1, Ccnb2, Hnrnpdl, Tmem245, Brsk2, Klhl25, Mbnl1, Cryzl1, Gcnt2, Mphosph9, Dlg3, Kcnab2, Amn1, Ubp1, Fzd2, Uhrf1, Coq8a, Mat2b, Txnip, Atrip, Prdm11, Pask,
Mrtfa

Transcription factor: Nfyb (nuclear transcription factor-Y beta)
